Organism: Gallus gallus
Source: Gene Ontology annotations
Aspect: molecular function
Evidence codes: IBA biological aspect of ancestor; IEA electronic annotation

Genes annotated directly (2):
- ACSL5 (acyl-CoA synthetase long-chain family member 5): enables, IEA
- SLC27A1 (solute carrier family 27 member 1): enables, IBA

GO term: oleoyl-CoA ligase activity
Catalysis of the reaction: ATP + oleic acid + CoA = AMP + diphosphate + oleoyl-CoA.
Identifier: GO:0090434
Synonyms: oleoyl-CoA synthetase activity
Parent terms: is a long-chain fatty acid-CoA ligase activity
